# HOXA5 (homeobox A5)

Organism: Homo sapiens
Source: ChEA3 tissue library, cervix
Content: genes co-expressed with the factor in samples of this tissue

Co-expressed genes (300):
RPS6KA6, HS3ST3B1, ARID3A, KCNJ3, EYA1, SCYL3, AL513523.1, AL513523.2, TNFSF13B, RP11-217O12.1, CAMK2B, LIPH, RP11-38O23.4, PSENEN, BMPR1B, COMMD6, ZNF660, TMBIM4, HLA-DMA, SOX11, RBX1, CSF2RA, CADM1, NDUFC1, TAOK3,
SERPINB9, CCNB3P1, CD86, ATP5PF, SELENOK, PDGFA, NEUROD2, ZNF414, CTB-63M22.1, TPH1, ZNF90, CTSLP2, APOBEC3D, LPXN, LRRC69, CTSW, RPS27L, COX17, GPR84, SLC16A10, ZPR1, HCST, RP11-1046B16.1, SDC3, KCNJ2,
HLA-DPB1, TYROBP, NPC2, CD226, AC090498.1, GPR183, RPL36A-HNRNPH2, TRAPPC2B, RNASE6, DNMT3A, CRIPT, DNAJC15, BTBD9, FCGR2B, MRPS33, AC069542.1, SEC61B, GPR85, B3GAT2, RPL36AL, PILRA, RBPJ, HLA-DRA, YWHAQP5, CABYR,
RP11-706O15.8, LCP1, IFI30, FPR3, ATP5F1A, LRG1, AIF1, MAFF, EREG, IGSF6, CD58, GLRX, PNPLA8, RPL3P4, RGS1, LPAR4, GALM, LY96, CASP4, C1orf54, GRM3, PEAK3, LAIR1, LSM3, CLEC4E,
CLEC4D, MAEA, DBI, VAMP8, NOL7, SINHCAFP3, SIGLEC15, CYBB, TBXAS1, CD300E, CTSS, LY86, ATG3, CARD16, ATP5MG, GTF2B, HLA-DRB1, GTF2H5, PLEKHA3, COXFA4L3, NDUFA6, APOC1, CD53, FCER1G, ARHGAP25,
SLITRK2, CYRIA, SS18L2, CMTM7, ENTPD1, TNIP3, BEND2, TNFAIP8, LYZ, CRB1, PDCL3, HEPACAM, EIF1B, RGS18, FCGR3A, AHDC1, RP11-113I24.1, MS4A6A, SAP18, SELENOH, RPL34, ITGAX, MS4A4A, CSMD1, AQP9,
LAMTOR3, CD48, Z97634.3, ADA2, LCMT2, BLVRA, RNF181, GK, EVI2A, RALYL, MOBP, PLAUR, KGD4, CD47, KMO, UQCR10, RUNX3, S100B, SLC31A2, LIMS1, AC073055.2, B2M, IQGAP2, LYN, MS4A7,
FERMT3, HLA-DRB3, RP5-859M6.1, ST8SIA4, DAPP1, TREM1, BIRC3, SERPINA1, GIMAP4, LILRA3, NMI, LAMTOR5, APOBEC3A, ATOX1, SLAMF8, CKLF-CMTM1, ATP6V1G1, LILRB2, SAMSN1, IRF2, FCAR, RAB8B, AC010287.1, CLEC5A, SDCBP,
IL1RN, KCNJ15, TNFAIP6, RP11-48B14.1, TNRC6C, SH3BGRL, TMSB4XP4, PLAC8, PIK3R5, CD69, PSME2, C3orf70, RP11-339B9.1, BCL2A1, HCLS1, ZNF684, FBXO6, MTCO1P22, HAVCR2, CCRL2, ADAM28, MRPL33, CYTIP, RHOH, PBDC1,
SEC62, CCL3, TFEC, PFDN1, RPL21P135, COXFA4, LGALS2, PTGIR, LILRA1, ZNF280B, SLC9A4, NRBF2, C1orf162, CASP1, NANOG, ARHGDIB, VMA22, ADAMDEC1, ATAD3C, TMEM35B, TLR4, HCK, RPL24, CSTA, PSTPIP2,
RGS2, ZRSR2, LCP2, FBXO48, AC090602.2, CSF1R, RPL39L, FBXO33, RPL31P11, NLRP3, IZUMO2, GBP2, SH3BGRL3, AC006386.1, AC012005.1, SNX10, AC017079.4, CKLF, IL2RG, IL1B, SEM1, RPL24P8, IL7R, CXCL14, MILR1,
COX7A2, DOCK4, PTPRC, CWC25, ZNF527, CHST5, PLEK, RPL21P131, NDUFA2, GIMAP1, CLIC2, CYSTM1, HLA-DPA1, GSAP, LITAF, WASHC3, HLA-DMB, PCDHGA10, NEDD4L, NSMCE1, MAP3K7CL, AC016739.2, CCNI2, IFNGR1, RP11-139K1.2
